# pronuclear size defective early emb WBPhenotype:0001156

Organism: Caenorhabditis elegans
Source: WormEnrichr library Phenotypes WormBase 2018
Set type: genes associated with a phenotype

Genes (36):
- aos-1 (SUMO-activating enzyme subunit aos-1)
- aspm-1 (Calponin-homology (CH) domain-containing protein)
- attf-2 (AT hook Transcription Factor family)
- C40H5.8 (pseudo)
- cin-4 (DNA topoisomerase-like protein cin-4)
- cyb-1 (G2/mitotic-specific cyclin-B1)
- cyb-2.1 (G2/mitotic-specific cyclin-B)
- cyb-2.2 (Cyclin N-terminal domain-containing protein)
- cye-1 (G1/S-specific cyclin-E)
- F33D11.10 (RNA helicase)
- hpo-41 (pseudo)
- ify-1 (Securin-like protein)
- K08E5.4 (pseudo)
- klp-16 (Kinesin motor domain-containing protein)
- knl-3 (Kinetochore NuLl)
- lin-5 (Spindle apparatus protein lin-5)
- mei-1 (Meiotic spindle formation protein mei-1)
- mel-28 (Protein mel-28)
- memi-3 (MEiosis-to-MItosis transition associated)
- mesp-1 (MEiotic SPindle)
- mix-1 (Mitotic chromosome and X-chromosome-associated protein mix-1)
- ndc-80 (Kinetochore protein ndc-80)
- npl-4.1 (Nuclear protein localization protein 4 homolog 1)
- npl-4.2 (Nuclear protein localization protein 4 homolog 2)
- nud-1 (Nuclear migration protein nudC)
- puf-3 (PUM-HD domain-containing protein)
- ran-1 (GTP-binding nuclear protein ran-1)
- ran-3 (Regulator of chromosome condensation)
- rga-3 (Rho-GAP domain-containing protein)
- rpa-1 (putative replication factor A 73 kDa subunit)
- sart-3 (Spliceosome associated factor 3, U4/U6 recycling protein)
- sds-22 (Protein phosphatase 1 regulatory subunit SDS22 homolog)
- syf-1 (Pre-mRNA-splicing factor SYF1)
- top-2 (DNA topoisomerase 2 top-2)
- wdr-20 (WD repeat-containing protein 20 homolog;WD_REPEATS_REGION domain-containing protein)
- zyg-11 (Early embryogenesis protein zyg-11)
